oligosaccharyltransferase complex B
Rattus norvegicus, Gene Ontology annotations

An oligosaccharyltransferase complex that contains STT3B as the catalytic subunit.

Identifier: GO:0160227
Synonyms: OST-B
Parent terms: is a oligosaccharyltransferase complex
Aspect: cellular component
Evidence codes: IEA electronic annotation; ISO sequence orthology

Genes annotated directly (1):
- Ost4 (oligosaccharyltransferase complex subunit 4, non-catalytic): part of, IEA; ISO

Genes annotated directly: part of, ISO (7):
- Stt3b (STT3 oligosaccharyltransferase complex catalytic subunit B)
- Magt1 (magnesium transporter 1)
- Tmem258 (transmembrane protein 258)
- Ddost (dolichyl-diphosphooligosaccharide--protein glycosyltransferase non-catalytic subunit)
- Rpn2 (ribophorin II)
- Dad1 (defender against cell death 1)
- Rpn1 (ribophorin I)
